GO term: positive regulation of endothelial cell apoptotic process
Species: Macaca mulatta
Database: Gene Ontology annotations
Description: Any process that activates or increases the frequency, rate or extent of endothelial cell apoptotic process.
Identifier: GO:2000353
Synonyms: positive regulation of apoptosis of endothelial cells; positive regulation of endothelial cell programmed cell death by apoptosis; positive regulation of killing of endothelial cells; positive regulation of programmed cell death of endothelial cells by apoptosis; positive regulation of programmed cell death, endothelial cells
Parent terms: is a positive regulation of apoptotic process; is a regulation of endothelial cell apoptotic process
Regulates: positively regulates endothelial cell apoptotic process
Aspect: biological process
Evidence codes: IBA biological aspect of ancestor; IEA electronic annotation; ISS sequence or structural similarity

Genes annotated directly (3):
- AKR1C1 (aldo-keto reductase family 1, member C1 (dihydrodiol dehydrogenase 1; 20-alpha (3-alpha)-hydroxysteroid dehydrogenase)): involved in, ISS
- ECSCR (endothelial cell surface expressed chemotaxis and apoptosis regulator): involved in, IBA
- GPER1 (G protein-coupled estrogen receptor 1): involved in, ISS

Genes annotated directly: involved in, IEA (14):
CD160 CD40 CD40LG F3 FASLG ITGA4 LOC711440 NGFR PDCD4 PLCG1 PRKCI RGCC TGFB1 THBS1
